# Mannosyl-diinositol-phosphorylceramide

Organism: Homo sapiens
Source: Harmonizome dataset HMDB Metabolites of Enzymes
Set type: metabolite
Association: protein-metabolite associations by manual literature curation
Measurement: association by literature curation

Genes (57):
ABCA7, ACER1, ACER2, ASAH1, ASAH2, ASAH2B, B3GALT5, B3GNT5, CD1A, CD1B, CD1C, CD1D, CD1E, CERS1, CERS5, CERT1, CPTP, ENPP7, GALC, GBA1, GBA2, GBGT1, GLTP, GLTPD2, GM2A,
GPAA1, KLRB1, LBP, NPC2, PIGA, PIGB, PIGC, PIGF, PIGG, PIGH, PIGK, PIGL, PIGM, PIGN, PIGO, PIGP, PIGQ, PIGS, PIGT, PIGU, PIGV, PIGW, PIGX, PIGY, PIGZ,
PLEKHA8, PLEKHA8P1, SMPD1, SMPD2, SMPD3, SMPD4, UGCG

Link: http://www.hmdb.ca/metabolites/HMDB12256
